ZNF727 (zinc finger protein 727)
Homo sapiens, ChEA3 tissue library, fibroblast

Content: genes co-expressed with the factor in samples of this tissue

Co-expressed genes (300):
DHRS2, FTCD, OR7E19P, PSG9, SLC9A3P2, NKX2-1, ZNF723, FRG2EP, ZNF98, MESTP3, ALPG, THAP12P8, ESCO2, ZFP30, MSH6, SFTA3, UBE2MP1, OR7H1P, RP11-501C14.9, MSH2, ZNF699, RP11-312J18.5, RP11-561N12.2, KRT18P38, RP11-533F5.2,
HSP90AB3P, AHCYP4, RP11-490H24.5, PGAM1P10, RPS4XP6, KRT18P42, KRT18P16, PKMP1, ZNF733P, HMGB1P12, EIF2S3B, PPIAP31, ZNF679, RP11-516A11.1, H1-2, CAP1P2, EIF4HP1, AACSP1, CTBP2P5, C1QL4, ANXA2P2, RP11-84H6.1, KRT18P36, CTD-3105H18.16, RP3-407E4.4,
RPL7AP6, RP3-401D24.1, TPI1P1, ZNF849P, RPL13P, KRT8P44, BCHE, NPM1P29, RPL7AP7, HNRNPA3P14, CTC-281F24.2, CHCHD3P3, CTD-3233P19.7, RP3-375P9.2, HNRNPA1P35, MEIOB, CNN2P7, NPM1P46, RPL21P108, ANKRD30BP3, RP11-193H5.2, HNRNPA1P7, KRT18P44, MAGEB6, ZNF676,
XRCC6P4, CCDC144NL, FEM1A, ZNF729, RP11-188I24.1, SUMO2P6, H2AC18, AC002310.17, SLC4A1, ZNF479, H1-4, KRT18P25, AC138744.2, RPS10P27, NPM1P31, PHB1P7, LRPPRC, ZNF730, BANF1P3, CTC-534B23.1, NKX2-8, RPS10-NUDT3, CLIC4P2, HNRNPA1P18, LDHAP7,
CFL1P3, H3C8, RP11-110J1.2, EEF1A1P42, CBX3P1, FDPSP1, RPL36A-HNRNPH2, RP11-613E4.5, CTD-2311A18.1, EEF1A1P13, NPM1P45, RPS4XP22, RP11-281J9.1, XRCC6P2, AC002069.5, KBTBD11-OT1, HNRNPA1P39, H2BC8, TPM3P4, RP11-153M3.1, HNRNPA1P32, RP11-55K22.2, H3C15, H3C14, RPL10L,
PHB1P18, ENO1P1, AC006539.2, RPL13P2, CCT5P2, RP11-159H22.1, ZNF492, GAPDHP60, AC098817.5, KRT18P34, RP11-21I4.2, PPIAL4A, HNRNPA1P50, NACAP2, RPS10P28, RP11-457K10.2, RP11-32B5.1, COX7BP1, H2BC12, RP11-697N18.2, RPS3AP52, CHMP4BP1, HNRNPA1P57, AC138645.2, RP11-451H23.2,
SUMO2P17, RP11-73B8.2, RPL23AP71, CCT5P1, ZNF493, UBBP4, SUMO3, VDAC1P5, NPM1P22, RPL7P48, H2BC27P, H2BC5, RP11-889L3.1, RP11-79L9.2, TOMM20P1, OR2L13, LDHAP5, RPS3AP49, RPS27P29, PPIAP26, ZNF542P, ZNF738, GOT2P5, RP11-7D5.2, RPL23AP2,
TTL, CALM2P3, RRM2P3, HNRNPA3P6, RPS24P6, RP11-728C8.1, RPL29P25, RP11-447H19.3, HNRNPA3P3, HMGB1P11, YWHAEP5, CFAP251, KIF4B, SLCO4A1, PSG1, RP11-24M17.3, RP11-760D2.10, ACTBP11, CTD-2063L20.1, EIF4BP5, CBX3P5, SPTLC1P1, AC002075.4, NPM1P9, BNIP3P30,
RPL6P12, CTD-2347I17.1, OGFR, RP11-430L17.1, MPPED2, RP11-534L20.4, PGAM1P12, UQCRHL, AC083873.4, H2BC18, H2AC6, RP1-159M24.1, BNIP3P35, VDAC1P8, ARHGEF10, HNRNPA1L3, H2BP2, SETP2, H2AC13, ARF1P2, PFDN6, RPL5P12, RP1-292B18.1, RP11-25C15.1, RPL13AP3,
GTF2IP8, TP53AIP1, BTF3P10, KRT18P20, RRP1, TUBB1, CTD-2116N17.1, PSMC1P10, AK6P2, RP11-364B6.2, VN1R88P, BNIP3P7, HNRNPA1P38, RP11-440J4.2, CBX3P9, H1-3, RP11-330H6.5, RP11-25J3.2, H3C12, AC010894.4, LSM14B, RP11-356M20.2, DYNLL1P1, HNRNPA1P4, RAB9BP1,
LMNB1, RP1-34B20.21, PKMP5, CALM2P1, HNRNPA1P47, LIFR, HSPA9P1, AC004129.9, PRELID3BP11, MCEMP1, MTHFD2P5, CYCSP45, WDR74, ST13P3, TK1, RP11-385M4.2, H4C14, ZNF841, ZNF607, ZNF257, RP11-420K14.1, RNMT, AC005795.1, RP11-175P19.2, AC016712.2,
RP11-571E6.1, STOX1, RP11-535M15.2, KRT18P33, EIF4A1P5, EEF1B2P7, RP11-382J24.2, MSLN, EEF1A2, OR7E116P, RP11-144L1.8, RP3-347M6.2, RP11-88I21.1, H1-5, OFD1P15Y, KRT18P63, NPM1P48, RP11-757O6.4, H3C3, RPS6P25, RCC1L, H2BC13, SLX9P1, RP11-820K3.2, RP11-707G14.8
